Organism: Mus musculus
Source: MSigDB 2026.2.Mm, Mammalian Phenotype Ontology

Members (1686):
Apob, Sox21, Inpp5k, Glra4, C1qtnf1, Srebf1, Insr, Kcnab3, Cyp11a1, Usp11, Abcg4, Vkorc1l1, Ttbk1, Defb14, Phf8, Nab2, Alox5, Kat2b, Mstn, Mier1, Nes, Wac, Ms4a4d, Plekhf2, Avpr1b,
Slc34a3, Dmxl2, Cd27, Ilkap, Fkbp5, Ppp1r3c, Lrba, Bbs12, Slc29a3, Ces1g, Psap, Uhmk1, Abcg1, Ifitm1, Zbtb32, Wnt4, Hacd2, Stx6, Ceacam16, Gm45837, Adss2, Arsa, Polr3d, Plat, Dnajc2,
Cnot3, Dicer1, Nceh1, Abcb4, Abcd2, Akt2, Pcsk9, Sox17, Rab30, Gpc4, Slc46a3, Zfp637, Or9g4, Grid2, Cdkal1, Sgpp1, Trim37, H6pd, Pltp, Far1, Otud6a, Itgbl1, Dcun1d3, Aldh3a2, Firrm,
Kbtbd2, Adtrp, Pla2g4e, Ffar3, Ptpn1, Ccdc93, Slc27a1, Vldlr, Pgrmc1, Scrib, Ldha, Nfe2l2, Abca8b, Pnpla7, Ppargc1a, Slc4a5, Ubiad1, Nphp3, Slc39a8, H1f10, Cdc20b, Wdr45, Rnf145, Hsd11b1, Nodal,
Abhd5, Adcy8, Faah, a, Hpn, Fabp1, Degs2, Pdyn, Plscr3, Bsnd, Cel, Foxo6, Tbx19, Cyp2a12, Otud3, Sftpb, Trib2, Vdr, Ppp1r3b, Helz2, Ppa1, Hmgn1, Chrm3, Kif18b, Creld2,
Otc, Asb18, Rras, Nipa1, Hexb, Entpd5, C5ar1, Acot13, Polr2h, Sgms2, Pla2g6, Itm2c, Coa3, Ercc8, Trappc9, Pcyt2, Vav2, Mexis, Plxna4, Gpld1, Fbxo9, Cldn12, Adipoq, Crtc3, Gal,
Bco1, Nr0b2, Mta1, Pctp, Ska2, Shkbp1, Acd, Marchf9, Slurp2, Lima1, Acer2, Usp53, Prkg1, Atad3a, Wdr47, Tmem203, Ndst3, Trmt1, Slc3a1, Pigh, Npc1, Slc35f6, Kif13b, Fam83g, Nup205,
Ninj2, Ucn2, Gtf2ird1, Lpar3, Dennd5b, Fyco1, Cdk4, Mc2r, Mettl6, Cert1, Clcnkb, Cyb5r4, Trim56, Stard10, Acot11, Gfpt1, Stat6, Palm, C1ql4, Cdkn1a, Fto, Scimp, Insig1, Rwdd1, Pik3c2a,
Fads2, Fads3, Neil1, Syk, Npy2r, Clpp, Optn, Il12a, Lgals12, St18, Foxa3, Pm20d1, H3f3b, Umod, Slc9a4, Sc5d, Mchr1, Dars2, C1qtnf5, Gfral, Krtcap2, Osm, Zmym4, Atad2b, Brd2,
Ppp5c, Lrp5, Kif12, Arrdc3, Drd2, Arid3a, Adck2, Acer1, Nlgn2, Ptgis, Heatr3, Chd2, Bzw2, Lca5l, Lmna, Il17rc, Maf1, Gys2, Hr, Dgkb, Fbf1, Spp1, Galnt11, Sult2b1, Lonrf3,
Steap4, Acadvl, Etv6, Elmod2, Slc43a2, Cbl, Ccdc92, Cyp46a1, Ptdss1, Npy1r, Slc13a5, Tnks, Iigp1c, Cebpb, Nras, Lrrk2, Abcd3, Tmem129, Dhcr7, Ezh2, Slc25a13, Uaca, Klc2, Tbl1xr1, C2cd4b,
Lipi, Apoc3, Kl, Farp2, Bok, Aspm, Bhmt, Msx1, Ndufs6, Angptl8, Ctsa, Gnb2, Alg8, Smpd3, Grin2d, Lpcat2, Tspan17, Abca1, Cyp2c23, Entpd1, Scd1, Rsbn1, Copg1, Irf8, Tnfaip1,
Kmt2b, Abca3, Lepr, Eci1, Hadha, Cmklr2, Ncoa3, Akap9, Mmp8, Bhlhe40, Mia2, Sftpd, Prlhr, Nexmif, Ephx2, Rgp1, Sgms1, Soat1, Oma1, Egr1, Mark2, Plekhh1, Slc5a5, Lnpep, Klf15,
Saa3, Ampd2, Gpd2, P2ry13, Fabp4, Ydjc, Rapsn, Acy3, Tpgs2, Ffar4, Pycr2, Ccnq, Emcn, Abhd4, Ncf1, Mta3, Nsf, Cracdl, Mgat4a, Rab5a, Kpna2, Adgrg6, Vps33b, Uox, Rgn,
Enpp6, Eps15, Thrb, Fmo5, Lmod3, Sis, Cenph, Ttc28, Osbpl8, Prr5, Wnt3a, Pparg, Cdca8, Cblif, Cysltr2, Atg101, Pmp2, Nwd1, Mgat4b, Prep, Slc2a2, Tagap1, G6pc3, Bbs5, Ucp3,
Zzef1, Abhd6, Arhgap20, Kash5, Fbrs, Bag3, Runx1t1, D630045J12Rik, Gba1, Mir122, Cspg4, Cyp17a1, Mboat7, Dguok, Tmem248, Ciart, Vil1, Fam186b, Tmem132b, Gba2, Cers6, Gcgr, Chrna7, Pnpla8, Lpin1,
Abhd16a, Fads1, Cp, Gnpat, Peds1, Nsun2, Lclat1, Dhtkd1, Cstb, Hadhb, Lgals7, Lama2, Ralgapa2, Socs2, Ccdc18, Selenom, Cnpy2, Phex, Oca2, Lncenc1, Tmem9b, Zfp202, Sirt3, Traf3, Edaradd,
Dop1b, Atp13a3, Ttpa, Mpv17, Wfs1, Glis3, Dnmt3a, Ube2j1, Psph, Pex2, Them5, Gfm1, Baz1b, Cideb, Cdca7l, Slc20a1, Ptpn23, Sdc2, Cybrd1, Ltk, Echdc1, Il25, Pald1, Prkaa2, Akp3,
Cavin1, Mamld1, Ap2a2, Nuak2, Phkb, Krt34, Pdpn, Zc3h12c, Slc4a4, Cckar, Nr5a2, Ddit3, Ano6, Etnppl, Cidea, Diaph3, Tysnd1, Chn1, Aqp7, Serf1, Osbpl11, Msi2, Rab5c, Bcat2, Esr1,
Ffar2, Arhgef4, Lrp3, Adcy2, Ankrd11, Nipal4, Elovl4, G6pc2, Mboat4, Crtc2, Sgpp2, Crispld2, Shh, Nkx2-3, Sla2, Ldlrap1, Gde1, Reg3g, Hgsnat, Pld2, Wdfy2, Pygl, Acsl5, Negr1, Aqp1,
Nxph4, Foxo1, Nxnl1, Pnlip, Prkab1, Pllp, Taco1, Alg1, Nos1, Dnase2b, Samd8, Cmpk2, Adcy10, Serpina3c, Fam13a, Lep, Npc2, Zranb3, Piezo2, Hsf2bp, Echs1, Pla2g15, Pklr, Plaat3, Wrnip1,
Stard4, Ldlr, Abcc3, Irs1, Snx5, Cap2, Angptl4, Duox2, Pitpnm1, Bbs4, Kit, Heca, Ing5, Lpcat3, Cebpa, Degs1, Mbtps1, Acot12, Adamts16, Apol6, Adgrf5, Pls3, Zdhhc4, Carmil2, Lrrfip1,
Cdc42, Fntb, Psmc6, Gnas, E130308A19Rik, Plvap, Nucb2, Amacr, Nrxn2, Hcar2, Chd6, Tacr1, Zfp84, Hpgd, Dhx40, Snx6, Elk3, Rpl26, Aspn, Mrps12, Gpr142, Fmnl2, Ide, Tyk2, Gpr146,
Sst, Cacna1c, Fuca1, Brd7, Saysd1, Lypla1, Pcsk2, Ppp2r2b, Ptges3, Tnf, Sesn2, Fhl1, Plin4, Myh7b, Rbl2, Rab28, Retreg3, Baat, Rasa3, Ppard, Cibar1, Dusp16, Raly, Col11a2, Phb1,
Prdx3, Ecscr, Trpc2, Tmem87a, Prdx6, Pik3cb, Cldn16, Susd6, Rarres2, Cd4, Abca7, Igfbp3, Lpp, Stx2, Nab1, Cdk15, Prkra, Avpr1a, C2cd5, Hoxa2, Ncapd3, Akap7, Ak4, Cacna2d3, Scg5,
Krt7, Wdr53, Bmal1, Zfp638, Ints12, Rpn2, Cygb, Lypd3, Alox5ap, Fhip2b, Tbx22, Spns2, U2af2, Sqstm1, Gc, Pmepa1, Dgkk, Slc22a18, Gda, Whrn, Cyth3, Dbi, Dusp3, Muc2, Npl,
Hsd17b7, Ensa, Acadl, Cltrn, Scarb1, Pde10a, Abhd11, Lipc, Ghrhr, Fam161a, Soat2, Abcc6, Ccl2, Plin5, Ikzf2, Trmt10a, Prkag2, Hmgcr, Cisd2, Pgcka1, Ct45a, Plp1, Ppara, Agps, Nemf,
Cyp4b1, Atp10a, Prkar2b, Myg1, Pon1, Rab36, Zfp704, Prkab2, Prrg4, Pcsk5, Pacrg, Dpy19l3, Hnrnpab, Ces1d, Gulo, Snf8, St3gal5, Rars2, Ahsg, Rnf25, Sh3tc1, Ccdc80, Nsrp1, Tbxa2r, Klhl3,
Ddhd2, Cacfd1, Mfsd1, Ren1, Pbx3, Eftud2, Dctn4, Folr1, Rgs4, Usp24, Fabp2, Pnliprp2, Or1e32, Igf2bp2, Lonp1, Cyp4f18, Arrb2, Hnf4a, Pik3r1, Aqp9, Tsga13, Zfand6, Hikeshi, Asic1, Or4m1,
Snx8, Npr1, Fgf23, Sptbn1, Cc2d1b, Lamb2, Pon2, Nr3c1, Ppil3, Agmo, Nr0b1, Wrn, Stard3, Cers1, Ttc17, G6pc1, Pitpna, Slc5a10, Ltbp1, Scube3, Acox1, Tpcn2, Mogat2, Slc41a1, Mpc2,
Agl, Ins2, C1qtnf2, Cog2, Lgals3, Col18a1, Pla2g3, Lama5, Hsd17b13, Dock9, Col9a3, Atxn7l2, Ggps1, Ptgs2, Setd1a, Cpd, Ap1m2, Serac1, Plagl2, Mecp2, Tm9sf4, Plin2, Myzap, Gpihbp1, Dagla,
Cib2, Cers2, Dhx30, Slc38a2, Csf2, Zfp763, Slco2a1, Rnf130, Brwd1, Stk39, Mcu, Leprot, Hprt1, Atg2b, Kcna6, Ano8, Miga2, Stt3b, Selenov, Ppp2r5c, Mc4r, Tgfa, Pax5, C1qtnf9, Asah2,
Anp32b, Gnmt, Serpinb2, Vcpkmt, Men1, Aspa, Ubr1, mt-Tl1, Rnf169, Slc2a8, Il10, Esco1, Actr6, Il2ra, Cers3, Sag, Abhd15, Ulk3, Neu2, Gpr82, Pex3, Lipe, Gpat3, Crebrf, Prox1,
Slco1b2, Usp47, Fgd5, Morc2a, Hsd3b7, Dhcr24, Marchf8, Tcirg1, Rnf14, Llgl2, Stk11, Orai1, Cacna1b, Dgat1, Irgm2, Pla2g12b, Pla2g10, Abhd8, Sik1, Ccar2, Aldoc, Tctn3, Ces2a, Pnpla3, 2010003K11Rik,
Col6a3, Atp8b1, Exph5, Map3k10, Cenpo, Tmem175, Tmem42, Gpr39, Fgf21, Rnf144b, Tmem35a, Nlrp3, Rfc1, Ap4m1, Gsk3a, Smyd2, Spryd3, Parp4, Sidt2, Sik2, Macroh2a2, Cdkn1b, Slc25a48, Arhgdia, Capn10,
Ndufa1, Csnk1g3, Cpne1, Bloc1s2, Slc25a24, Snrk, Tars3, Armc5, Tmem241, Aldh16a1, Thrsp, Cyb561, Mark4, Apoe, Nr1h3, Pak1, Hspb3, Wnt1, Por, Adipor2, Slc52a3, Nos2, Mlxipl, Klk10, Cd44,
Ffar1, Igfals, Plin3, Rpia, Pgam5, Rai1, Map3k1, Phrf1, Irgm1, Gprc6a, Rec8, Serpina6, Slc38a10, Cacng3, Cnr1, Cyp4v3, Htr2c, Msto1, Tm6sf2, Cox10, Zfp182, Park7, Aqp8, Plaat1, Gk,
Acss1, Mtarc1, Yae1d1, Thsd7b, Wfdc2, Mpzl3, Lpin3, Ncoa6, Cav1, Tmem68, Nr3c2, Col4a5, Cd36, Slc6a3, Cep89, Mfsd2a, Rhobtb1, Tmem51, Pdk4, Hbs1l, Ube3c, Colec10, Rexo2, Samd1, Zfp280d,
Ces3b, Kctd1, Phyh, Actb, Gk5, Nadk2, Trappc10, Daglb, Gpr45, Nos3, Enho, Tex261, Gnao1, Sec16b, Agtrap, Slc5a2, Obp2a, Tra2b, Sgpl1, Or10p1, Gstk1, Ormdl3, Slc18a2, Aire, Tmem87b,
Apoa5, Tchp, Pikfyve, Lipg, Cfap119, Pank1, Vmp1, Epm2a, Mindy1, Cers4, Aifm3, Dntt, Acbd5, Vezt, Nrxn1, Abhd12, Snd1, Rpa1, Usp20, Pnpla1, Cyp4a14, Zfp346, Agt, Cbx6, Arv1,
Ppargc1b, Kif26b, Bpnt1, Syne3, Fbxo10, Khk, Crhr1, Gm94, Xrcc5, Ywhab, Kcnk3, Ap4e1, Dhrs7b, Ppm1l, Foxa1, Rab43, Tuft1, Elovl5, Mir378a, Zfp787, Pdpr, Epb41l5, Kif2c, Crebbp, C1qtnf12,
Tshr, Pde3b, Ilrun, Nr1h2, Apoa2, Scd2, Crhr2, Cidec, Gpx1, Tigit, Padi4, Pabpc4, Agpat2, Fkbp4, Atn1, Cyp7b1, Plin1, Tlr5, Ptges, Rasal3, Atxn2, Tmem205, Pde1a, Nr1h4, Gemin4,
1700008P02Rik, Asah1, Tmem176a, Nnt, Elovl1, Cerk, Enam, Gna11, Slc9a9, Enc1, Apoc2, Otud7b, Xbp1, Smpd1, Zbtb22, Tmem163, Frrs1, Klb, Npcd, Ubash3a, Pkn2, Galr3, Slc13a1, Cyp11b1, Glg1,
Ncald, Wdr41, Sgk1, Ptgs1, Mapk8ip1, Dlk1, Lcat, Sorbs1, Wwox, Nxn, Abcd1, Rundc1, Cyp7a1, Dgki, Cps1, Adcyap1, Far2, Secisbp2l, Wrap53, Slc10a3, Grin3b, Slc10a6, Pex7, Slain2, Hint2,
Pla2g2d, Alg9, Gt(ROSA)26Sor, Cd22, Fam117b, Hspa5, Tecr, Ceacam2, Abhd14a, Pcdhb13, Rbm20, Pdzk1, Peak1, Mc3r, Inppl1, Tox, Dbnl, Hacl1, Xdh, Clock, Becn1, Atg4b, Abca2, Il13, Pon3,
Hells, Scp2, Cat, Pitpnc1, Ccr2, Grm3, Sod2, Fam234b, Rint1, Hnf1a, Ptpn11, Tfec, Setmar, Dip2b, Fpr3, Cpt1a, Taf2, Galc, Arf3, Ptgir, Alms1, S2bpcox16, Mtfmt, Lmf1, Notum,
Rbpj, Adra1b, Cldn7, Snx10, Cnot6l, Hmgn3, Kcnh3, Npy5r, Kcne3, Akr1b7, Alad, Arhgef38, Ank2, Prlh, Dym, Tnfsf4, Flg, Pak6, Cxcl14, Zfp715, Rapgef3, Lpcat1, Ugt8a, Lcn2, Nelfcd,
Gpr12, Sclt1, Ube2b, Nmu, Gna14, Gpcpd1, Slc24a4, Lyn, Dusp7, C4bp, Duoxa2, Pdcd6ip, Npbwr1, Mmut, Pcdh15, Tbc1d22a, Epx, Agtr2, Nr2c2, Pik3ap1, Hsd11b2, Pex1, Resp18, Acsm3, Ehd2,
Dbn1, Med23, Napepld, Abcg5, Ccdc3, Pycr1, Ube3b, Oxtr, Plxnc1, Slc7a2, Pemt, Ccny, Slc25a21, Dll1, Serpine1, Klhl5, Alox12b, Rab3gap2, Nedd4l, Orm2, Ipo7, Casq1, Fgf10, Nhlh2, Kmt2d,
Pck1, Eif4e3, Zbtb24, Prf1, Atp1a1, Tgfb1, Nfasc, Hfe, Larp6, Tcaim, Sorbs2, Sik3, Retn, Emid1, Snx12, Vgf, Ankrd26, Fgf20, Ppme1, Itga8, Hilpda, Tbc1d9b, Acads, Il1b, Tmc7,
Smc6, Csf2ra, Pla2g1b, Cul3, Slc23a2, Gck, Arhgap22, Slc34a1, Chd7, Ecrg4, Cyp11b2, Dbh, Mtor, Abcc4, Trim13, Lacc1, Nfkb1, Jakmip3, Psg20, Ahrr, Bbs2, Ralgapa1, Trpm1, Serpina12, Crbn,
Apoa1, Gm5127, Nepn, Pom121l2, Tm9sf3, Myo18b, Clcn1, Vav3, Pah, Rgs16, Snorc, Slurp1, Xpa, Apoa4, Krtap17-1, Mfsd2b, Cyb5d1, Ctf1, Pax7, Foxa2, Zfp532, Pdzd8, Rbm14, Gpbar1, Nptn,
Tle4, Slc25a47, Slc9a6, Rnf10, Reep1, Sptlc1, Osmr, Cdk12, Ift43, Slc9a3, Strn, Ehhadh, Sec24a, Slc26a3, Srebf2, Rrm2b, Il1rn, Zscan10, Lpin2, Prop1, Cftr, Grxcr1, Rab33b, Abcg2, Rxrb,
Ddx51, Trip13, Slc16a2, Lactb, Chga, Wdr27, Rmrp, Chkb, Ift25, Elmod1, Edem1, Mrap, Apmap, Pdgfrb, Megf6, Lrig3, Gars1, Asxl2, Zfp697, Tbc1d5, Ehmt1, Tmem41b, Akt1, Zc3h13, Dbil5,
Pdgfra, Edn2, Tlr2, Bend7, Slc2a4, Ccl9, Aak1, Ptgdr2, Txndc5, Rnf180, Plpp6, Cyp19a1, Pck2, Il21r, Ccdc77, Pik3c2g, Gm20646, Chka, Rock2, Acan, Mir33, Acbd3, Zfp750, Gm5134, Slc34a2,
Dlg4, Sec61a1, Apc, Oxct1, Kics2, Acacb, Ntrk2, Agpat3, Hsd17b4, Apoc4, Adipor1, Pptc7, Entr1, Cyp27a1, Fabp6, Itprid2, Tmem167, Cyp24a1, Acsbg1, Sec14l2, Slc37a4, Bloc1s1, Ntf5, Agpat4, Zfp175,
Nqo1, Cyp2r1, Txnip, Sra1, Nr1d1, Abcc2, Sar1b, Sirt2, Dap, Malrd1, Lyplal1, Trim8, Tmem237, Terf2ip, Fam81b, Sgo1, Pex10, Sirt6, Stag1, Ncor1, Hkdc1, Trh, Tnik, Tgfb1i1, Nr5a1,
Wnk4, Cth, Sstr1, Armc3, Ghr, Opa3, Celf4, Galnt3, Bscl2, Dpp9, Gimap6, Sptssb, Fabp3, Lexis1, Ucn, Scnn1b, Uts2, Eps8l2, Ndufs1, Dnajc7, Syce1l, Snx15, Tial1, Dnajc9, Apom,
Prxl2b, Tsc22d3, Ucp1, Prkcd, Psen1, Cyp2c70, Lif, Neu4, Rilpl2, Apof, Kctd19, Hadh, Snap25, Wdtc1, Grhl3, Elk4, Plpp3, Cldn19, Ift88, Kcne1, Coq8a, Nisch, Ceacam23, Sftpa1, Sdha,
Pnpla2, Gm26330, Pitx3, Lrrk1, Decr1, Lpl, Kpna1, Atp11c, Slc51a, Impact, Jund, Ercc1, Abcg8, Fndc7, Mir22, Slco3a1, Abca12, Pomc, Sptlc2, Rhag, Jak1, Slc27a5, Anapc15, Setbp1, Elovl2,
Lrp6, Lst1, Ypel4, Dtx1, Cstf1, Bnip3, Mttp, Tbc1d4, Acsl4, Npy6r, Abcb11, Kdm3a, Ttc39b, G0s2, Camsap3, Prdm12, Fabp7, Ncoa5, Gucy2c, Pex11a, Banp, Crh, Mdk, Apod, Fgd4,
Ube2o, Prdx5, Anxa3, Angptl6, Hmgcs2, Slc28a1, Cpt1c, Synrg, Rad1, Irs2, Kat8, Trim72, Usp12, Esrra, Kiss1r, Cox14, Slc10a2, Cyp8b1, Fndc5, Btbd9, Nucks1, Vcp, Aqp3, Ptcd3, Parvb,
Star, Clcn2, Crtc1, Ube2d1, Angptl3, Dsg1c, Iars1, Qsox1, Cdh9, Gramd1c, Serpinb5, Micos13, Gramd1b, Agrp, Aqp12, Pmch, Creb3, Tbc1d10a, Ngdn, Mmp9, Tmprss15, Nsmce1, Nfkbid, Padi3, Smc5,
Asxl1, Rnf7, Crygs, C3ar1, Mgst1, Fbxo41, Pcmt1, Tns2, Txndc11, Bltp3b, Palb2, Olah, Slc40a1, Shld1, Pde8b, Hrh1, Spart, Hp, Ptger4, Hif1an, Cldnd2, Galnt2, Mocos, Dync1i2, Samd4,
Vsig4, Sertad2, Zbtb20, Rgs9, Tgfbr2, Bbs9, Bco2, Zfp558, Slc10a1, Aida, Flvcr2, Gpr61, Tmem212, Unc119b, Cxcl9, Aloxe3, Dgat2, Rora, Gusb, Tlr4, Gatm, Zeb1, C3, Eif2ak3, Cep19,
Adamts7, Mettl22, Dusp1, Btbd16, Ermn, Aebp1, Ptcd1, Clps, Fa2h, Cpe, Mbp, Larp1, Dusp26, Acer3, Rhpn1, Tnip1, Twist1, Apoc1, Cldn23, Apobec1, Sirt7, Lipa, Nfic, Ostm1, Dio1,
Csnk2a2, Trub2, Pdia6, L3mbtl3, Mettl16, Pfas, Unc5cl, Trpv5, Gpr26, Dkk3, Muc1, Cyp4f39, Aldh2, Dnajc15, Rcn3, Ccdc120, Trabd2b, Mgll, Boc, Csmd3, Tub, Bcorl1, Gpam, Acot5, Sdc1,
Npc1l1, Plac9, Mthfr, Col9a2, P2rx7, Pttg1, Elovl6, Mysm1, Sln, Fgl1, Fstl1

Gene set: MP_ABNORMAL_LIPID_HOMEOSTASIS
anomaly in the processes involved in the maintenance of an internal equilibrium of lipids in the fluids and tissues
Exact source: MP:0002118
